Organism: Homo sapiens
Source: miEAA, GO Annotations indirect mature

microRNAs (149):
hsa-let-7a-5p, hsa-miR-100-5p, hsa-miR-106b-5p, hsa-miR-10a-5p, hsa-miR-1200, hsa-miR-1227-3p, hsa-miR-1285-3p, hsa-miR-1292-3p, hsa-miR-133a-5p, hsa-miR-138-5p, hsa-miR-139-3p, hsa-miR-1468-3p, hsa-miR-16-5p, hsa-miR-17-3p, hsa-miR-181a-2-3p, hsa-miR-193b-3p, hsa-miR-197-3p, hsa-miR-19a-3p, hsa-miR-19b-3p, hsa-miR-203a-3p, hsa-miR-203a-5p, hsa-miR-210-3p, hsa-miR-215-3p, hsa-miR-218-5p, hsa-miR-24-3p,
hsa-miR-2681-5p, hsa-miR-29b-2-5p, hsa-miR-30b-5p, hsa-miR-3140-5p, hsa-miR-3145-5p, hsa-miR-3160-3p, hsa-miR-3187-5p, hsa-miR-324-5p, hsa-miR-34b-3p, hsa-miR-3614-5p, hsa-miR-3622a-5p, hsa-miR-3713, hsa-miR-371a-5p, hsa-miR-371b-5p, hsa-miR-372-5p, hsa-miR-373-5p, hsa-miR-377-5p, hsa-miR-378a-5p, hsa-miR-378g, hsa-miR-4252, hsa-miR-4284, hsa-miR-4452, hsa-miR-4455, hsa-miR-4486, hsa-miR-4487,
hsa-miR-455-3p, hsa-miR-455-5p, hsa-miR-4640-5p, hsa-miR-4649-5p, hsa-miR-4680-3p, hsa-miR-4714-3p, hsa-miR-4726-5p, hsa-miR-4760-3p, hsa-miR-4768-3p, hsa-miR-4777-5p, hsa-miR-4793-3p, hsa-miR-484, hsa-miR-498-5p, hsa-miR-4999-3p, hsa-miR-506-5p, hsa-miR-508-5p, hsa-miR-5189-3p, hsa-miR-5189-5p, hsa-miR-518d-5p, hsa-miR-518e-5p, hsa-miR-518f-5p, hsa-miR-519a-5p, hsa-miR-519b-5p, hsa-miR-519c-5p, hsa-miR-520c-5p,
hsa-miR-522-5p, hsa-miR-523-5p, hsa-miR-526a-5p, hsa-miR-548a-5p, hsa-miR-548ab, hsa-miR-548ad-5p, hsa-miR-548ae-5p, hsa-miR-548ag, hsa-miR-548aj-5p, hsa-miR-548ak, hsa-miR-548am-5p, hsa-miR-548ap-5p, hsa-miR-548aq-5p, hsa-miR-548ar-5p, hsa-miR-548as-5p, hsa-miR-548au-5p, hsa-miR-548aw, hsa-miR-548ay-5p, hsa-miR-548b-5p, hsa-miR-548bb-5p, hsa-miR-548c-5p, hsa-miR-548d-5p, hsa-miR-548f-5p, hsa-miR-548g-5p, hsa-miR-548h-5p,
hsa-miR-548i, hsa-miR-548j-5p, hsa-miR-548o-5p, hsa-miR-548q, hsa-miR-548w, hsa-miR-548x-5p, hsa-miR-548y, hsa-miR-558, hsa-miR-559, hsa-miR-561-5p, hsa-miR-564, hsa-miR-574-5p, hsa-miR-6086, hsa-miR-612, hsa-miR-6131, hsa-miR-615-3p, hsa-miR-616-3p, hsa-miR-616-5p, hsa-miR-649, hsa-miR-6499-3p, hsa-miR-6500-3p, hsa-miR-6508-3p, hsa-miR-6509-3p, hsa-miR-6512-3p, hsa-miR-6516-5p,
hsa-miR-661, hsa-miR-665, hsa-miR-6720-5p, hsa-miR-6729-5p, hsa-miR-6760-3p, hsa-miR-6795-3p, hsa-miR-6826-3p, hsa-miR-6830-5p, hsa-miR-6840-3p, hsa-miR-6860, hsa-miR-6867-5p, hsa-miR-6887-3p, hsa-miR-7154-5p, hsa-miR-744-5p, hsa-miR-766-3p, hsa-miR-7703, hsa-miR-8060, hsa-miR-8080, hsa-miR-877-5p, hsa-miR-887-3p, hsa-miR-9-5p, hsa-miR-92a-1-5p, hsa-miR-939-3p, hsa-miR-99a-5p

microRNA set: embryonic neurocranium morphogenesis (GO:0048702)
